STK38 human kinase ARCHS4 coexpression
Homo sapiens, Enrichr library ARCHS4 Kinases Coexp

Set type: genes whose expression correlates most with the named gene across public RNA-seq samples
Resource: http://amp.pharm.mssm.edu/archs4

Genes (299):
S1PR4, TNFRSF14, VNN2, RPS6KA1, P2RY13, TNFRSF1B, TXNIP, TLN1, GPSM3, PIK3CD, STK4, LCP1, GRK6, PSD4, LILRA6, SHKBP1, RIN3, SUN2, MOB3A, LILRA1, ITM2B, ADCY7, FAM53B, HCLS1, CARD11,
PREX1, ARHGEF18, RGS14, LITAF, SELPLG, IL10RA, ADGRE5, CCDC88C, ZDHHC18, GIMAP1-GIMAP5, RASA3, GIMAP5, DOCK10, MNDA, R3HDM4, ABCA7, PLCB2, ATP2A3, MMP25, HLA-E, BCL6, VAV1, ZAP70, JAML, CASP8,
LRRC25, CYBB, CD53, PRKCH, CTB-133G6.1, HLA-B, CXCR2, HCK, NIBAN1, CLEC12A, PBXIP1, SNX20, NLRC5, COTL1, LFNG, DOK3, RNPEPL1, ARHGAP9, GNAI2, ZNF276, ITGAX, CCDC69, HLA-C, GLIPR2, HCG27,
VSIR, SLFN5, TGFB1, CCR3, UNC13D, ITGAL, LAPTM5, NFAM1, NLRC4, LIMD2, FAM78A, PPM1M, TBC1D10C, FPR2, CHST15, TAP2, GBP2, LRP10, AOAH, XPO6, SIGLEC5, FLI1, NCF2, TMEM154, TGFBR2,
FCGR3A, IQGAP1, FGL2, SIPA1, ADGRG3, TRAPPC14, PTPRC, DENND1C, RASGRP2, PTPN6, EMB, ATXN7, FGD3, BTN3A1, CD3E, RNF149, NBEAL2, DPYD, ISY1-RAB43, FYB1, DOCK11, IL16, ABTB1, MCL1, TCIRG1,
SECTM1, FPR1, HK3, STAT5B, MBNL1, MEFV, CX3CR1, GIMAP4, KLF2, LILRB3, STK10, RASGRP4, EML3, INPP5D, BIN2, APBB1IP, GMIP, LYN, MPEG1, ADGRE3, ZBTB7B, CDC42SE1, CTDSP2, NLRC3, DOCK2,
WAS, STAT6, TMC8, ADAM8, LCP2, TAP1, PARVG, KLF3, PRF1, SIRPB2, MXD1, TRAPPC10, ETS1, ITK, BTN3A3, PPP1R18, PLBD1, AKNA, TLR1, ARHGAP45, IFITM2, LRCH4, UBN1, GIMAP1, S1PR5,
DPEP2, MSN, RASSF2, JAK3, CYTH4, MLLT6, GVINP1, GLT1D1, FCN1, PTPRJ, TAGAP, ITGA4, CD7, PACS1, CTD-2207O23.3, CCND3, TNFRSF10C, RAC2, THEMIS2, LDLRAP1, NADK, IL17RA, TMEM71, IL6R, RBL2,
SMAP2, GRK2, ARHGAP4, SIGLEC14, EVI2B, STARD5, ALOX5, PARP8, RASAL3, CSF2RB, TLR8, EFHD2, SELL, MYO1G, SPI1, TRAF3IP3, FGR, ARRB2, CXCR1, RP11-686D22.10, JAK1, RASSF5, CYBC1, SIRPB1, RNF166,
CARD8, CD300LB, NLRP1, MYO1F, RESF1, GIMAP8, SLC12A9, DOCK8, KLF13, FLOT2, STXBP2, PIK3R5, WIPF1, PTAFR, LSP1, C11orf21, SLC46A2, CTSS, ITGB2, CTDSP1, CASP1, ARHGEF1, FMNL1, TEP1, SMCHD1,
CFP, YPEL3, CEACAM3, SEMA4D, PSTPIP1, RP11-1094M14.8, RIPOR2, TMC6, ICAM3, DEF6, AQP9, NCF1C, ATM, CD247, IL7R, C19orf38, SASH3, ARAP1, CCDC88B, HLA-A, TLR4, CORO1A, CD1D, IKZF1, PXN,
FCGR3B, VASP, CPPED1, SAMHD1, MYD88, RASSF3, LRRK2, NCKAP1L, SH3BP1, SSH2, ARHGAP25, PRKCD, SORL1, MAP3K3, TRANK1, ARHGAP27, EVL, CSK, EHBP1L1, RCSD1, ATG16L2, CLEC7A, FRAT1, CYTH1
